Organism: Homo sapiens
Source: Harmonizome dataset HMDB Metabolites of Enzymes
Set type: metabolite
Association: protein-metabolite associations by manual literature curation
Measurement: association by literature curation

Genes (34):
P4HB, CPT1B, LIPC, APOA1, CPT2, LIPE, DGAT1, SLC27A1, PNLIPRP1, LPL, PNLIP, LIPG, MOGAT1, CES1, MGLL, APOA5, APOE, MOGAT2, CPT1A, DGAT2, CD36, PNPLA4, CETP, LIPA, PNLIPRP2,
MTTP, CEL, APOB, LIPF, APOA4, MOGAT3, PNPLA3, APOC3, PLB1

Gene set: TG(20:0/22:4(7Z,10Z,13Z,16Z)/22:4(7Z,10Z,13Z,16Z))
Link: http://www.hmdb.ca/metabolites/HMDB46040
